Organism: Homo sapiens
Source: ChEA3 tissue library, heart
Content: genes co-expressed with the factor in samples of this tissue

Co-expressed genes (300):
ASNSD1, BRCC3, VAMP7, ZDHHC6, TRIM37, C10orf88, ABRAXAS2, UTP14C, UBP1, NARS1, CUL2, TBK1, AZI2, RIMOC1, DCAF17, MAP3K7, TLK1, SDAD1, MTMR2, NCBP2, FASTKD3, KLHL20, RAB5A, SLC71A1, ADPRM,
ZC3H7A, WASHC5, GORAB, ACTR2, FIG4, INTS13, ORMDL1, ZNF155, GOLPH3L, GSKIP, WDR53, EXOC1, VPS41, ZW10, SEPTIN10, URI1, CGGBP1, TXNDC9, ZDHHC13, EIF2S1, METTL18, GOPC, STXBP3, RMND1, YME1L1,
AIDA, YAE1, NOL8, GTF2H1, TAF9, VAMP3, NKRF, ZBTB2, TMEM184C, SNX7, OXSR1, ZNHIT6, LTV1, ZBTB33, CDC23, ETF1, FKTN, NIPA2, ABITRAM, WDR48, AGPS, PSMD5, NBN, RNF6, CLINT1,
PPP3R1, ZFP2, SACM1L, STT3B, ZNF625-ZNF20, VIPAS39, RP11-111K18.1, POLR3F, TMEM181, ZNF561, UBLCP1, PHAX, BLZF1, MSANTD4, PIGK, ZFP69B, JRKL, RNF170, ATMIN, SRP54, RARS2, PLAA, DCPH1, RYK, AP1AR,
SPRY3, FAM8A1, ZFP28, ZFR, UNC50, ZUP1, ZKSCAN4, SEC23IP, MAP4K5, VPS4B, GPATCH11, ZNF146, STX7, ZNF416, ELAC1, ASTE1, EIF5, RBM45, SMIM15, MTNAP1, GOLPH3, PSMD1, NSF, TSEN15, PLRG1,
SLC35B3, TTC8, FMNL2, ZSWIM3, RBBP9, PRMT3, MSANTD3, LIG4, FAIM, HMGN4, PGBD1, GLT8D1, C8orf76, C5orf15, CWC22, ATF6, ADAM10, KRCC1, GOLGA5, STT3A, APP, WDR5B, AP3S1, ZMYM5, GOLGA7,
COG6, DDX42, WTAP, SPIN3, TMED10, TDP2, FZD6, SOCS4, RRAGB, USP14, CNN3, PPP4R3A, EXTL2, ZBED8L, ACTL6A, ZMPSTE24, TOPORS, BAG5, PLPP6, DCLRE1A, TMEM237, MBLAC2, ORC5, PRORP, ANKIB1,
SLC71A2, STX2, CMTR2, APH1B, CDC50A, ACTR3, EXOC5, ATP6V1B2, BFAR, RNF139, CRK, AP3B1, BBS10, ACVR1, DDX20, SPAG1, ATG5, ZSCAN26, EXD2, AL022067.1, NRBF2, THAP12, IPO8, MYL12B, PSMD10,
UTP14A, WDFY1, SEC31A, RPS6KC1, PSMG2, IARS2, ZNF449, GNAQ, GNPDA2, CDV3, RAB23, USP32, ARL6, ZFYVE9, UBTD2, DYNC1LI2, PRKCI, MBTPS2, ETAA1, AP3M2, PRP4K, CD2AP, ARMCX5, SS18, ATG3,
ARPC3, SCFD1, OCRL, UBE2E1, FERMT2, CCDC126, ATP2C1, ODR4, POLR2B, ARMC1, KYAT3, GDI2, VPS26A, DHX40, TTC27, NT5C2, RARS1, WDCP, MICU1, KIF3B, LARS1, DCTD, MOSPD1, ERCC5, SLC30A6,
DHX29, CNEP1R1, FCF1P2, OSBPL3, TRIM5, SPCS3, RNF145, PRPF38B, SEC24A, SWAP70, ARL8B, RBAK, MAN2A1, COPB1, KCTD6, SCARB2, SPART, KATNA1, CNST, ZNF502, COG3, RABL3, PALS1, CTR9, DESI2,
DERA, SRR, RNF111, UTP25, NSUN2, TAF5, POLR3C, GTF2E1, DCAF13, PRRC1, DYNLT3, POGLUT3, SKIC3, BTF3L4P2, CD164, DDX50, BTBD10, CDC42, NXT2, TOR1A, ZBTB6, SLC25A14, PIGF, JADE3, FHIP2A

Transcription factor: ZNF354A (zinc finger protein 354A)
